Gene list: mmu-miR-383
Species: Mus musculus
Database: Enrichr library TargetScan microRNA 2017
Set type: predicted targets of a microRNA
Resource: http://www.targetscan.org/

Genes (1671):
2900026A02Rik, 4833439L19Rik, A1cf, Aadat, Aagab, Aak1, Abca3, Abca6, Dcc, Abce1, Abhd12b, Abhd14b, Abhd15, Abl1, Abl2, Ablim1, Ablim2, Abt1, Abtb3, Acacb, Acap2, Acap3, Ache, Ccr9, Aco2,
Acox1, Acrv1, Acsl5, Actr2, Acvr1b, Adam10, Adam22, Adamts2, Adamts5, Adamts9, Adamtsl1, Adamtsl3, Adarb2, Adcy1, Adcy7, Add2, Adgra2, Adgrf2, Adgrg6, Adgrl4, Adm2, Ado, Adra1a, Adra2a, Adra2b,
ADSS, Afap1l1, Afdn, Aff1, Aff4, Aga, Agbl4, Agfg1, Agfg2, Ago4, Agps, Ahcyl1, Aida, Ak5, Akap14, AKR1C3, Akr1e1, Alg9, Alkbh7, Als2, Ambra1, Amer1, Amotl1, Anapc5, Ank,
Ankfy1, Ankrd11, Ankrd12, Ankrd13a, Ankrd13c, Ankrd26, Ankrd42, Ankrd50, Anks3, Ano2, Ano6, Anp32e, Antxr1, Anxa6, Anxa8, ANXA8L1, Aoc3, Ap1b1, Ap1g1, Ap3m1, Ap5s1, Apln, Apod, Apol7a, Apold1,
App, Arf6, Arhgap19, Arhgef10, Arhgef12, Arid2, Arid3b, Arid5b, Ark2c, Arl1, Arl13b, Arl3, Armc10, Armc7, ARPC4-TTLL3, Arpc5, Arrb1, Arsa, ASB16-AS1, Asb9, Asf1a, Asph, Atad2b, Atcay, Atg10,
Atm, Atp11b, Atp1b4, Atp5pb, Atp6v0a1, Atp6v0a2, Atp6v0d1, Atp8a1, Atp8b4, Atp9a, Atrn, Atxn7l1, Atxn7l3b, B3galnt1, B3gnt5, B3gnt9, B9d2, Bace1, Bach1, Bag1, Baiap2, Bbof1, Bbs7, Bbx, Bcan,
Bcdin3d, Bcl2, Bcl7a, Bdp1, Bend3, Bfar, Bhlhe41, Bloc1s6, Bltp3b, Bmpr1a, Bmpr1b, Bnc2, Borcs5, Bpnt2, Brap, Brcc3, Brd4, Brip1, Brms1l, Brwd1, Btbd9, C11ORF24, C11ORF87, C12ORF43, C14ORF119,
C14ORF39, C15ORF53, C15ORF56, C17ORF100, C1ORF174, C1ORF27, C20ORF194, C2cd4b, C2cd4c, C2cd5, C2ORF68, C2ORF69, C8ORF37, C8ORF82, Ca12, Cabin1, Cables1, Cacfd1, Cacna1e, Cacnb4, Cacng2, Calb1, Caln1, Calu, Camk2a,
Camk2g, Capn13, Caprin1, Capstert, Capzb, Carf, Cars1, Cavin1, Cbx2, Cbx5, Cbx6, Cc2d1b, Ccdc12, Ccdc125, Ccdc141, Ccdc149, Ccdc152, Ccdc172, Ccdc22, Ccdc50, Ccdc93, Ccn4, Ccnyl1, Cd109, Cd244a,
Cd247, Cd274, Cd276, Cd300lg, Cd34, Cd47, Cdadc1, Cdan1, Cdc14a, Cdc42ep3, Cdc50b, Cdh23, Cdhr1, Cdk19, Cdk3, Cdk5r1, Cdo1, Cdon, Cds2, Cdyl, Ceacam1, Celf2, Celf3, Cenpa, Cep350,
Cep70, Cep85l, Cers5, Cert1, Cfap161, Cfap61, Champ1, Chchd4, Chd2, Chit1, Chmp1b, Chp2, Chrm1, Chrm5, Chrna5, Chrna7, Chrnb2, Chrng, Chst11, Chtop, Chuk, Cks1b, Clba1, Clcn5, Cldn11,
Cldn12, Cldn4, Cldnd1, Clec12b, Clec16a, Clec3a, Clec4g, Clhc1, Clic5, Cln8, Clstn2, Clu, Clxn, Cmas, Cmc1, Cmc4, Cmklr1, Cmklr2, Cmpk2, Cmtm6, Cnih1, Cnksr2, Cnot6l, Cnpy1, Cntn3,
Cntnap2, Cntrl, Cog6, Col12a1, Col1a1, Col4a3, Col5a2, Colgalt1, Colq, Coq4, Cotl1, Cox6a1, Cpa6, Cpn2, Cpne7, Creb1, Creb3l2, Crkl, Crtap, Crtc1, Crtc3, Cry2, Csgalnact1, Csmd3, Csnk1a1,
Csnk1d, Csnk1g1, Cspg5, Csrnp1, Csrnp3, Csrp1, Csrp3, Ctcfl, Ctnnal1, Ctnnd1, Ctns, Ctsa, Ctso, Cttnbp2nl, Cux1, Cx3cl1, Cxcl12, CXORF36, CXORF56, Cyb561, Cybb, Cyc1, CYHR1, Cyp1b1, Cyp26b1,
Cyp27b1, Cyp2s1, CYP4A11, Cyp7a1, Cyria, Cyth1, Cyth3, D130043K22Rik, D5Ertd579e, Dag1, Dapk1, Dapp1, DAZ1, DAZ2, DAZ3, DAZ4, Dazap2, Dbt, Dcaf12, Dcaf5, DCANP1, Dclk1, Ddah1, Ddhd1, Ddx3y,
Ddx6, Dennd1b, Dennd5a, Deptor, Dgat2l6, Dgcr6, DGCR6L, Dgke, Dgkz, Dhx35, Dido1, Dip2b, Dip2c, Disp2, Dlat, Dlg2, Dlg5, Dmrt2, Dnaaf19, Dnah12, Dnah5, Dnai3, Dnajb9, Dnajc21, Dnajc30,
Dnajc5, Dnajc5b, Dnajc5g, Dnal1, Dnmt3a, Dock1, Dock4, Dok6, Dolpp1, Dph6, Dpp10, Dpysl2, Dpysl3, DSCR4, Dsg3, Dst, Dtx4, Dusp3, Dynlrb1, Dzip1, E2f7, Ebf4, Edar, Efemp1, Efr3b,
Eftud2, Egr3, Ehf, Ehhadh, Eif3a, Eif4ebp2, Eif4g2, Eif4h, Elavl1, Elavl2, Elf5, Elmod2, Eloc, Elovl7, Emc1, Enah, Entpd1, Entr1, Epas1, Epb41l3, Epb41l4b, Epb41l5, Epg5, Epha10, Epha3,
Ephb2, Epm2a, Epn2, Eps15, Erbb4, Erc1, Erg28, Eri1, Erlec1, Ermap, Ermp1, Erp29, Esrrg, Ets1, Etv1, Etv6, Evi5, Exoc5, Ext2, F13a1, Fam114a1, Fam120c, Fam131a, Fam135a, Fam168b,
Fam169a, Fam177a, FAM180B, Fam3b, Fam3d, Fam43b, Fam53c, Far1, Fat3, Fbln1, Fbxl16, Fbxo21, Fbxo25, Fbxo28, Fbxo41, Ferry3, Fgd4, Fgf1, Fgf11, Fgf17, Fgf7, Fjx1, Fkbp1b, Fktn, Flg2,
Flot2, Flt1, Flt4, Fmn1, Fmnl3, Fnip2, Fos, Fosb, Foxa1, Foxa3, Foxd3, Foxl2, Foxn3, Foxp1, Frat1, Fryl, Fsip1, Fundc2, Fut9, Fxn, Fyco1, Fyttd1, Fzd3, Fzd4, G3bp1,
G6pc2, Gab1, Gabra4, Gabrb2, Gabrb3, Gadd45g, Gak, Galm, Galnt16, Galnt6, Galnt7, Gan, Gas1, Gas2, Gas7, Gask1b, Gata5, Gatad1, Gatad2a, Gatd3a, Gc, Gca, Gcm1, Gdap2, Gde1, Rgs16,
Get1, Gfod2, Gfra1, Ggact, Ghr, Ghsr, Gigyf1, Git2, Gja3, Glb1l2, Gldn, Glg1, Glyctk, Glyr1, Gm13377, Gm50487, Gmfb, Gna12, Gnai3, Gng12, Gnpnat1, Gorab, Got1, Gpalpp1, Gpam,
Gpat3, Gpatch4, Gpatch8, Gpbp1, Gphn, Gpr107, Gpr155, Gpr26, Gprc5a, Gprin3, Gpsm1, Gpt2, Gria3, Grik3, Grin2a, Grk3, Grpel2, Grsf1, Gsdma, Gtpbp10, Gucd1, Gucy2c, Gzf1, Gzma, Hapln1,
Hccs, Hdlbp, Hdx, Heca, Helz, Heyl, Hfe, Hif3a, Hipk1, Hipk2, Hk1, HLA-DRA, Hlcs, Hmcn1, Hmgcr, Hmgn2, Hnrnpa1, Hnrnpdl, Hnrnph2, Cpd, Hpcal1, Hr, Hs6st3, Hspa12a, Htr1f,
Htr3a, Hunk, Huwe1, Hycc1, Ibtk, Ica1l, Ice2, Icos, Ifngr1, Ifnlr1, Igf1, Igsf3, Ihh, Ikzf1, Ikzf2, Il10, Il17rd, Il19, Il1rap, Il1rn, Il2ra, Il33, Il36b, Il6st, Ildr2,
Immt, Impact, Ino80d, Inpp4a, Ipcef1, Ipmk, Ipo7, Ipo9, Iqcf6, Iqsec1, Iqsec2, Iqsec3, Ireb2, Irf1, Irf4, Irf6, Irs1, Islr, Itga10, Itga3, Itga4, Itgb3bp, Itpkc, Jade1, Jak1,
Kalrn, Kansl2, Kansl3, Kcmf1, Kcna1, Kcna6, Kcnc1, Kcnd1, Kcne1, Kcnj10, Kcnj14, Kcnj2, Kcnk10, Kcnma1, Kcnq3, Kcnt1, Kctd12, Kctd16, Kctd2, Kctd4, Kctd7, Kctd9, Kdm3a, Kdm4c, Kdm7a,
Kdsr, Khnyn, KIAA0100, Kif13a, Kif1b, Kif3a, Kif5c, Kif6, Kirrel3, Klhdc10, Klhl14, Klhl24, Klhl25, Klhl26, Klhl28, Klhl4, Klhl40, Klhl7, Klk14, Klk15, Kmt2c, Kmt5c, Kncn, Kpna1, Kpna4,
Kremen2, Krt6b, Krt74, Krtap4-1, Ky, Lacc1, Lamc1, Lamp2, Lancl1, Lbh, Lbr, Lce3d, Lclat1, Lcor, Ldhb, Ldhc, Ldlrad3, Lemd3, Leprot, Lepr, Lgals9, LGALS9C, Lgr4, Lhfpl3, Lhpp,
Lhx6, Lif, Lifr, Lin28a, LINC00598, Lmln, Lmo3, Lmod1, Lonp2, Lox, Lpar5, Lpin1, Lpp, Lratd1, Lratd2, Lrfn5, Lrp4, Lrrc15, Lrrc3, Lrrc51, Lrrc58, Lrrc61, Lrrc8c, Lrrtm2, Lrrtm3, Lsr,
Lss, Ltbp1, Lurap1l, Luzp2, Ly6g5b, Lysmd1, Lysmd3, Lysmd4, Lzts1, Macc1, Maco1, Maff, Mafg, Magea4, Magea5, Mal2, Maml3, Man1a2, Man2a1, Man2a2, Maoa, Map10, Map1b, Map2k4, Map3k1,
Map3k9, Map4, Map4k3, Gckr, Map4k5, Map7d1, Map9, Mapk9, Mapkap1, Mapkbp1, Mapt, Marveld1, Masp1, Mat2a, Mbd1, Mbd2, Mbnl2, Mbnl3, Mcmbp, Mcoln2, Mctp2, Mcts1, Mdga1, Meaf6, Mecp2, Med22,
Mef2d, Megf10, Megf9, Meioc, Met, Mettl16, Mettl8, Mex3c, Mfn2, Mfrp, Mga, Mgat4a, Mib1, Mims2, Mkln1, Mkrn1, Mllt1, Mllt11, Mllt6, Mlx, Mlxip, Mmgt1, Mmp11, Mme, Mmp24,
Mmp28, Mob4, Mpc2, Mpig6b, Mpl, Mpv17, Mpzl1, Mrap2, MRFAP1L1, Mrpl10, Mrpl17, Mrps23, Mrps24, Mrtfb, Ms4a2, Msc, Msi2, Msl2, Msra, Mtap, Mtmr7, Mtor, Mtpn, Muc1, Muc20,
Myef2, Myh15, Mylk4, Myo1e, Myo5c, Myo6, Myo7a, Myrip, Myzap, Naa50, Naa60, Naaladl2, Nanp, Nap1l1, Nat8l, Natd1, Nav1, Nav3, Ncam2, Ncaph, Nckap1, Ncoa1, Ncoa5, Ncor1, Ndufa9,
Nebl, Necab1, Nedd4, Nedd4l, Nedd9, Neto1, Neu3, Neurod1, Nfat5, Nfia, Nfrkb, Nfya, Nipa1, Nipal3, Nipal4, Nkain2, Nkd1, Nle1, Nlgn1, Nmur1, Nnat, Nodal, Nol9, Notch1, Notch2,
Notum, Npat, Nploc4, Npm3, Npnt, Nr2c2, Nr2f1, Nr4a3, Nr5a1, Nras, Nrbp2, Nrsn1, Nsd2, Nsd3, Nsl1, Nsun4, Nt5c1b, Ntng1, Nudcd3, Nup153, Nup210, Nup43, Nup98, Nusap1, Nxph1,
Nxph3, Nxph4, Nyap2, Nynrin, Oas1b, Oas2, Ogt, Olah, Olfml2a, Onecut1, Onecut2, Opa3, Opcml, Ophn1, Opn5, Oprk1, Oprl1, Oprm1, OPRPN, Orc4, Osbpl10, Osbpl11, Osbpl5, Osbpl6, Osbpl8,
Osm, Ostm1, Otud3, Otulin, Otx2, Pabir3, Pabpc1l, Pah, Pakap, Pamr1, Pank1, Paox, Pag1, Pappa, Paqr5, Pard3b, Pard6b, Parg, Parl, Parp8, Parpbp, Parva, Patj, Patz1, Pax3, Pax6,
Paxbp1, PBOV1, Pcdh17, Pcdh19, Pcdh7, Pcdhb3, Pcgf5, Pck2, Pcsk5, Pdcd2, Pdcd4, Pde4d, Pde5a, Pdgfb, Pdha1, Pdk1, Pdk2, Pdk3, Pdpr, Pds5b, Pdzd7, Peds1, Per2, Pex19, Pex5l,
Pfdn1, Pgap6, Pgm2l1, Pgm5, Pgr, Phc3, Phf20l1, Phf21a, Phf24, Phf8, Phka1, Phlda1, Phox2a, Pi16, Pias3, Pid1, Pik3ap1, Pik3r3, Pip4k2a, Pitpnm3, Pkd1l2, Pkhd1, Pkhd1l1, Plaa, Plcb1,
Plch2, Plcl2, Plcxd3, Plek, Plekha1, Plekhb1, Plekhb2, Plekhm1, Plekho2, Plpp2, Pls1, Plxna2, Pmepa1, Pmf1, Pnma3, Pnpla5, Pola2, Pole3, Polh, Polr2m, Pomc, Popdc1, Pou6f1, Ppard, Ppargc1a,
Ppargc1b, Ppfia2, Ppib, Ppm1a, Ppm1b, Ppm1f, Ppm1h, Ppm1m, Ppp1cb, Ppp1r12a, Ppp1r13b, Ppp1r17, Ppp1r2, Ppp1r3c, Ppp1r9a, Ppp3r2, Pptc7, Prcd, Prdm12, Prdx3, Prex1, Mbp, Prima1, Prkag1, Prkca,
Prkg1, Prpf40a, Prps2, Prr13, PRR23C, Prr3, Prrc1, Prrg1, Prrt4, Prrx1, Prss23, Prtg, Psapl1, Psd, Psd3, Psd4, Psmd5, Psme4, Psors1c2, Ptar1, Ptchd1, Pter, Ptgfr, Ptpn11, Ptpn14,
Ptpn21, Ptpn23, Ptpn3, Ptprb, Ptprc, Ptpre, Ptprj, Ptprt, Pus7l, Pvrig, Pygo2, Qki, Qrsl1, Qtman, Rab11a, Rab11fip4, Rab11fip5, Rab23, Rab25, Rab27b, Rab37, Rab3b, Rab6a, Rab8a, Racgap1,
Rad51b, Ralb, Ralgapa1, Ralgapa2, Ralgapb, Ralgps1, Ranbp17, Rap1gap2, Rap2c, Rapgef2, Rapgef3, Rapgef6, Raph1, Rasal2, Rasgef1a, Rasl10b, Rbfox2, Rbl1, Rbm20, Rbm22, Rbm24, Rbm25, Rbm26, Rbm27, Rbm3,
Rbms1, Rbpjl, Rbsn, Rcan2, Rcbtb1, Rcsd1, Rd3, Rdx, Reck, Reps2, Rere, Ret, Rffl, Rgr, Rhobtb2, Ric1, Rimklb, Rin2, Riok2, Rlim, Rmnd5a, Rnase9, Rnf169, Rnf180, Rnf183,
Rnf215, Rnf220, Rnf38, Rnf41, RPL36A-HNRNPH2, Rprd1a, Rprml, Rps6ka3, Rps6ka4, Rps6ka5, Rragd, Rrm2b, Rs1, Rsbn1, Rspo4, Rtkn2, Rtl9, Rufy2, Rundc3b, Runx1, Runx2, Runx3, S100a3, S100z, Samd12,
Samd4b, Samd5, Samd8, Sanbr, Sap30l, Sarm1, Sash1, Sash3, Saxo2, Saxo6, Sc5d, Scamp1, Scaper, Scly, Scn11a, Scn3b, Scn4b, Scn9a, Sdc1, Sec61a2, Sec62, Sema5a, Sema6d, Sephs1, Sla,
Septin6, Serp1, SERPINA1, Serpina9, Serpinb13, Serpine2, Sertad2, Sertm1, Setdb1, Sfmbt2, Sfrp1, Sftpa1, Sgk1, Sgo1, Sgpp1, Sh2b3, Sh2d2a, Sh2d4b, Sh3gl2, She, Shisa7, Shmt2, Shprh, Shroom4, Sidt2,
Sike1, Sipa1l3, Siral2, Six4, Ska1, Ska3, Skida1, Slamf1, Slc12a1, Slc12a6, Slc13a3, Slc13a5, Slc17a4, Slc19a2, Slc1a2, Slc22a23, Slc22a3, SLC22A9, Slc24a2, Slc24a3, Slc25a16, Slc25a36, Slc25a4, Slc25a40, Slc27a1,
Slc2a13, Slc2a6, Slc30a5, Slc30a7, Slc35a3, Slc35b4, Slc35c1, Slc35e2, SLC35E2B, Slc38a1, Slc39a11, Slc46a3, Slc48a1, Slc4a4, Slc5a3, Slc5a7, Slc6a6, Slc7a14, Slc8a1, Slc9a4, Slco4c1, Slfn5, Slit1, Slitrk4, Slu7,
Smap2, Smg1, Smg6, Smim12, Smim3, Sncg, Snn, Snph, Sntb2, Snx15, Snx20, Snx31, Sorbs1, Sorcs1, Sort1, Sox10, Sox11, Sox12, Sox5, Sp7, Spast, Spats2l, Spink5, Spink7, Spop,
Sppl3, Sprr1a, Sprr2b, Sprr2e, Sprr2f, Sptbn1, Sptlc1, Sptlc2, Spty2d1, Src, Srebf1, Srek1ip1, Srgap1, Srgap2, Srgap3, Srp68, Srsf2, Ss18l1, Ssh1, Ssr3, Sst, Sstr1, Sstr5, St3gal1, St6gal1,
St6gal2, St6galnac3, St8sia2, St8sia4, Stard8, Stat3, Stau2, Steap3, Steap4, Stk26, Stk32c, Stk35, Stk38l, Stmn2, Stpg3, Stra6, Strn3, Stum, Stx17, Stxbp5, Sumo3, Supt6, Susd5, Suv39h2, Svip,
Syncrip, Synj2bp, Synpo2, Synpo2l, Sys1, Syt1, Syt14, Syt15, Syt2, Syt7, Sytl3, Sytl4, Tab3, Taco1, Taf4, Taf9b, Taok3, Tapt1, Tbc1d24, Tbc1d30, Tbc1d5, Tbcel, Tbck, Tbkbp1, Tbl1x,
Tceal6, Tchh, Tent4b, Tent5b, Tex261, Tfcp2, Tfcp2l1, Tfdp2, Tfe3, Tfec, Tfr2, Tfrc, Thap1, Thap2, Thbd, Themis, Thnsl1, Ticam1, Tie1, Tigar, Timm8a1, Timmdc1, Tjp2, Tlr8, Tmc7,
Tmcc1, Tmed3, Tmed9, Tmem130, Tmem132b, Tmem141, Tmem161b, Tmem168, Tmem170b, Tmem185a, Tmem216, Tmem232, Tmem260, Tmem266, Tmem33, Tmem35a, Tmem37, Tmem41b, Tmem59, Tmem63c, Tmem9b, Tmod2, Tmt1a, Tmt1b, Tnfsf13b,
Tnfsf15, Tnks2, Tnn, Tnni1, Tnpo1, Tnr, Tns3, TP63, Tpd52, Tpm4, Tpmt, Tpp2, TRABD2A, Traf3, Traf6, Trappc10, Trappc8, Trim13, Trim21, Trim23, Trim25, Trim33, Trim36, Trim37, Trim54,
Trim58, Trim62, Trim66, Trim9, Trmt1l, Trp53inp2, Trps1, Tshr, Tshz1, Tspan11, Tspan14, Tspan31, Tspan9, Tspyl4, Tstd2, Ttk, Ttc19, Ttc33, Ttll4, Ttpal, Tub, Tuba1a, Tubb6, Txk, Txlnb,
Tyro3, Tysnd1, Uba6, Ubac1, Ube2b, Ube2d1, Ube2e1, Ube2h, Ube2j1, Ube2k, Ube2r2, Ube2w, Ube2z, Ubiad1, Ubl3, Ubr1, Uck2, Uggt1, Ugt1a1, Ugt1a10, UGT1A3, UGT1A4, Ugt1a5, Ugt1a6a, Ugt1a7c,
Ugt1a8, Ugt1a9, Uhrf1, Ulk1, Unc13a, Ung, Upb1, URGCP-MRPS24, Usf3, Usp10, Usp15, Usp27x, Usp30, Usp34, Usp53, UTP14C, Vamp2, Vangl1, Vangl2, Vax1, Vegfa, Vegfd, Vgll3, Vipr2, Vopp1,
Vps35, Vps53, Vsig2, Vstm2l, Vwa5a, Wac, Wbp2nl, Wdpcp, Wdr20, Wdr26, Wdr37, Wdr47, Wdr7, Wipf2, Wnk1, Wnt2b, Wscd2, Xk, Xkr6, Xkrx, Rad51, Xrn2, Xrra1, Xylt1, Yaf2,
Yap1, Yes1, Ykt6, Zbtb10, Zbtb37, Zbtb38, Zbtb39, Zbtb40, Zbtb42, Zc3h12b, Zc3h12c, Zc3h6, Zc4h2, Zdhhc17, Zdhhc21, Zdhhc3, Zdhhc8, Zdhhc9, Zfp106, Zfp12, Zfp202, Zfp3, Zfp319, Zfp365, Zfp367,
Zfp410, Zfp422, Zfp512b, Zfp518b, Zfp592, Zfp618, Zfp622, Zfp647, Zfp652, Zfp661, Zfp664, Zfp704, Zfp706, Zfp740, Zfp746, Zfx, ZFY, Zic1, Zic3, Zik1, Zkscan1, Zkscan2, Zkscan3, Zmat3, Zmym2,
ZNF135, ZNF184, ZNF248, ZNF275, ZNF282, ZNF292, ZNF398, ZNF470, ZNF597, ZNF621, ZNF780A, ZNF862, Znrf1, Zpld1, Zscan25, Zscan30, Zxdb
